Transcription factor: ZNF771 (zinc finger protein 771)
Species: Homo sapiens
Database: ChEA3 tissue library, breast
Content: genes co-expressed with the factor in samples of this tissue

Co-expressed genes (300):
BRD7P5, AC105052.1, RP11-61D1.3, VN1R34P, AC097359.2, AC007253.1, RP11-467P22.5, RP11-104D21.1, AC024082.3, CTB-47B8.5, CENPVL3, ARHGAP9, ACTN4P1, HCG19P, OR4B2P, AC009892.5, RP11-524L6.3, CEACAMP1, DUSP12P1, CTB-83J4.3, IGHVII-51-2, RP11-101E5.2, RP11-107P7.2, ARAFP1, MTCL1P1,
RPL7L1P7, SLC2AXP1, LINC00265-3P, CTC-459F4.7, RP11-612J15.3, RP11-529O20.2, IL17A, RP11-750I4.2, PHLDB3, RFPL4AP5, RP13-225O21.5, MLN, EIF4E2P1, SLC25A1P3, RP11-109N23.1, CRYGA, POLD2P1, SMIM23, NUTF2P2, SSU72L3, OR4A13P, CDRT15P5, CER1, RP11-346J10.2, CTD-2230M5.3,
AC079325.5, OR1AA1P, OR4C15, TRBV5-8, UBL5P3, ACP7, RP11-149P14.1, FAM86GP, EIF4BP1, KRT16P1, CCNL2P1, TFAP2E, RP11-656A10.1, RPSAP6, KRTAP13-5P, SPATA31A6, RP11-60C6.5, AL591704.9, RP11-419N10.5, AC008984.5, RTL3, UTF1, ELOCP23, CST8, EEF1GP6,
GOLGA8F, TRBV12-2, AKAP14, AC083760.1, CTD-2526L21.2, HMGN2P41, RP11-448N11.1, NOS2P2, TPMTP4, RP11-455J15.1, SSU72L4, RP3-388M5.8, OR52E3P, RP11-713P14.1, ANKRD34B, OR2A15P, FERD3L, RP11-983C2.1, GOLGA8UP, CPXCR1, FOXS1, KLF8P1, RP11-524L6.2, RP11-7G12.2, OR4F8P,
DEFB108C, RP11-185N2.1, RP11-493E3.2, CTB-52I2.3, INSYN2B, POLR2J2, CTC-457E21.4, UNC93A, NUTF2P6, GOLGA8G, DEFB135, DEFA11P, INCA1, CTRC, RP11-109N23.6, SLAMF6P1, PSMA8, RPL7P52, RP11-82K18.2, PRSS44P, OR10G9, RPL21P8, RP11-241N4.2, VN1R8P, RBMX2P1,
RP11-98L5.4, RP11-40H20.5, AC004953.1, TTC24, GUSBP8, CTC-457E21.5, IGHV8-51-1, OR2J4P, RP11-25J3.2, RP11-169D4.3, RP11-701B6.1, RPS10P21, SLC25A1P1, RP11-327P2.7, RP11-123M21.2, OR4C16, AC093698.1, HEXIM1, RP11-1259L22.2, OR5AO1P, XIRP1, BIN2P2, PPP1R2C, KRT18P60, ARL2BPP4,
CH17-60O17.1, GS1-466O4.5, MRPL51P2, XXBAC-BPGBPG34I8.1, RPL7P61, CXXC1P1, RP11-107P7.6, NAT8, RP11-795H16.2, ATP5PBP2, HNRNPA3P13, RPL7P40, RP11-451H23.2, RP5-890O15.3, GRM5, RETREG2, KRT8P1, NPM1P28, NTF6G, LL0XNC01-39B3.1, IFNA17, RP11-272L13.2, HMGB1P48, RP11-45P15.2, BCO1,
RP11-588H23.5, RP11-229P13.27, RPS15AP34, LCORL, IFNL3P1, RBMXP2, RP11-476B13.2, HNRNPA1P45, AC005477.1, CTD-3116E22.6, FAM187B, KRT16P3, ADAM20, ISL1, TLCD5, HCFC2P1, RP5-849H19.2, DACH2, MTND1P22, RP11-136I13.2, RPLP0P11, ZNF733P, RP11-429H5.1, AC092835.2, KNDC1,
CTD-2026D20.3, ELK1, RP11-479F13.1, RP11-684B2.5, LPA, LY6G5C, OR11K1P, RP11-134L4.2, SAP18P1, KCNG1, POP4, TRBV7-8, RP11-144A16.3, IGHV3-52, RP11-346J10.3, CTD-2021A8.3, VN1R9P, RP11-560O20.1, ARRB2, DCDC2C, CTD-2331H12.5, SPDYE7P, PAICSP5, RP3-432I18.1, RP4-597N16.1,
RP11-355K23B.1, FOXN1, IGHV3-50, SENP3, RP11-132J14.3, RP11-706C16.13, JUND, TCL1B, RP11-296L22.7, OR1L4, ATP5MGP4, RP11-101E19.7, HIGD1AP4, RP1-232L24.2, RP11-74D3.2, PRAMEF27, TIMP4, OPRL1, CACNA1S, FAM86LP, SLC25A5P6, PRSS45P, TFB1M, RP11-1152B5.1, SLC30A3,
CTD-2325K12.1, ALAS1, RPL21P126, RP11-736G13.2, TMPRSS11BNL, APLNR, RP1-272E8.2, LBX2, HCG27, RP11-483E23.4, RP11-744K17.3, IGHV3OR16-13, SPATA31A7, MRPS21P7, UNC93B4, RP11-515E23.1, CGB3, RP11-864J10.2, RP11-290L7.5, RP11-380N8.6, PRSS42P, DUX4L45, RP11-133K1.1, EMX1, C2orf69P4,
RP11-347H15.1, GIP, CTD-2313N18.8, RPS3AP49, TUBB4BP7, PNPT1P1, CTC-235G5.2, C1orf167, ISX, IMMP1LP1, TRIM75, RP11-139F4.2, VWA2, CALHM5, RP11-267D19.2, TRBV10-1, RUMY1, NOC2LP1, TPM4P1, CPT1C, AC011290.5, AC090286.2, ACTR3BP5, OR51H2P, ERVK3-1
